Organism: Bos taurus
Source: Gene Ontology annotations
Aspect: biological process
Evidence codes: IDA direct assay; IEA electronic annotation; ISS sequence or structural similarity

Genes annotated directly (3):
- ANXA6 (annexin A6): involved in, IDA PMID:11696438
- ATF2 (activating transcription factor 2): involved in, IEA
- NPPC (natriuretic peptide C): involved in, ISS; IEA

Further genes annotated to more specific terms (1):
- RARG (retinoic acid receptor gamma)

GO term: growth plate cartilage chondrocyte differentiation
The process in which a chondroblast acquires specialized structural and/or functional features of a chondrocyte that will contribute to the growth of a bone. A chondrocyte is a polymorphic cell that forms cartilage.
Identifier: GO:0003418
Parent terms: is a chondrocyte differentiation involved in endochondral bone morphogenesis; part of growth plate cartilage development
Child terms with annotated genes: growth plate cartilage chondrocyte development (1)
